Organism: Caenorhabditis elegans
Source: WormBase anatomy annotations

Genes expressed here (3):
- hcp-3 (Histone H3-like centromeric protein hcp-3): uncertain, WBPaper00005281
- hlh-2 (Helix-loop-helix protein hlh-2): WBPaper00002826
- pal-1 (Homeobox protein pal-1): WBPaper00004499

Genes expressed here: WBPaper00040986 (38):
- egl-5 (Homeobox protein egl-5)
- aptf-4 (Transcription factor aptf-4)
- eef-1A.1 (Elongation factor 1-alpha)
- sma-9 (Transcription factor sma-9)
- attf-2 (AT hook Transcription Factor family)
- elt-1 (GATA-type domain-containing protein;Transcription factor elt-1)
- ceh-41 (Homeobox domain-containing protein)
- nhr-171 (Nuclear receptor domain-containing protein)
- lin-26 (Transcription factor lin-26)
- tbx-8 (T-box transcription factor tbx-8)
- T22C8.3 (C2H2-type domain-containing protein)
- C25D7.10 (TPT domain-containing protein)
- pbrm-1 (Bromo domain-containing protein;HMG box domain-containing protein)
- nhr-69 (Nuclear hormone receptor family member nhr-69)
- cdc-5L (Cell division cycle 5-like protein)
- tbx-9 (T-box transcription factor tbx-9)
- eor-1 (C2H2-type domain-containing protein;Zinc finger protein)
- nhr-68 (NR LBD domain-containing protein;Nuclear hormone receptor family member nhr-68)
- elt-6 (Transcription factor elt-6)
- ceh-21 (Homeobox protein ceh-21)
- nfyb-1 (Nuclear transcription factor Y subunit nfyb-1)
- sup-37 (C2H2-type domain-containing protein)
- rbm-26 (C3H1-type domain-containing protein;RRM domain-containing protein)
- R144.3 (C2H2-type domain-containing protein)
- B0310.2 (C2H2-type domain-containing protein;Putative zinc finger protein B0310.2)
- dhhc-10 (Palmitoyltransferase)
- moe-3 (CCCH-type zinc finger protein moe-3)
- mml-1 (BHLH domain-containing protein;Protein WBSCR14 homolog)
- nhr-49 (NR LBD domain-containing protein;Nuclear hormone receptor family member nhr-49)
- nhr-23 (Nuclear hormone receptor family member nhr-23)
- swsn-7 (ARID domain-containing protein;SWI/SNF chromatin remodeling complex subunit swsn-7)
- egl-27 (Egg-laying defective protein 27;GATA-type domain-containing protein)
- nhr-25 (Nuclear hormone receptor family member nhr-25)
- hmg-1.2 (High mobility group protein 1.2)
- C50F7.5 (Basic proline-rich protein)
- saeg-2 (Suppressor of activated egl-4 protein 2)
- pros-1 (Homeobox protein prospero homolog 1)
- lir-2 (C2H2-type domain-containing protein)

Structure: Cpaaa
embryonic cell
Identifier: WBbt:0006212
Parent terms: is a embryonic cell
